TET2 (tet methylcytosine dioxygenase 2)
Homo sapiens, ChEA3 tissue library, liver

Content: genes co-expressed with the factor in samples of this tissue

Co-expressed genes (300):
MBD5 HELB PHC3 ARID2 OLA1P3 CYB5R4 USP33 RP11-169L17.3 ALMS1 HTN3 MTRNR2L1 SHPRH SMAD2 LCOR EFCAB6 CHD9 TEX9 ZNF708 TBC1D32 CCDC171 FAM228B TMEM182 AL023806.1 AC000367.1 SENP7
VPS13B CCDC30 ICE2 KMT2C NEGR1 RC3H1 ZNF81 CEP135 UNC80 TRIM13 MTRNR2L12 NPAP1 TBCK CEP68 OMG HTN1 LYST RFX3 ZNF480 INTU FOXP1 EFCAB13 DDX18P1 MTRNR2L8 AC008072.1
LRBA KCNRG ZNF519 ZNF121 SETD2 SYCP1 SLC14A2 CRACR2A TIGD1 ARHGAP15 BPTF KLHL6 PUS7L SCLT1 ZSCAN30 LDHAL6CP KIR3DX1 FRYL CCDC169 CCDC122 LRRTM2 MTRNR2L11 SUCLG2P4 ATAD2B QTMAN
FER PRKACB NOS1 BRWD1 LCLAT1 RP11-9J18.1 SECISBP2 USP37 ANKRD36C DDHD1 TAS2R30 ZNF43 PDS5B PPP1R12A RP5-1063M23.3 RP11-646I6.3 RAPGEF6 SSBP2 PPP5D1P NIPBL NPAT HNRNPRP1 RP11-484L7.2 ZNF407 ARHGEF9
CCDC144BP OR7D2 GADL1 ZC3H6 CCDC91 ZNF471 ATF7IP MOB1A REV3L POU5F2 SLMAP REST ADAMTSL3 BICRAL RP11-455G16.1 MED13 PHIP CYB5R5 ZNF92 GAB1 CTD-2554C21.2 RP11-1113L8.6 RO60 DYNAP AGO3
NCOA3 RP11-484L7.1 RPS6KA5 KIAA1328 MOSPD2 MAST4 NAALADL2 CCDC144A SHC4 TTC7B EFCAB5 ANKRD36 TNRC6B RP13-93L13.2 APOL4 ZNF493 MAML3 CREBRF NOPCHAP1 WDR17 SHOC2 ZBED6 XRN1 CENPC AFG2A
MBNL1 SLC9A4 ZZZ3 CLEC2D VPS13C CAPS2 ZNF85 CLASP2 EFCAB3 ZC3H11D STK33 KAT6A ZNF429 CCDC18 PCDHA4 GALR1 EIF4E ERV3-1 RNF168 SPINK9 MFSD1P1 CFAP69 PIK3C3 SENP5 PRDM2
KCNMB1 FGF13 HNRNPA1P54 INPP4B ZNF430 MED13L MCPH1 CSPG4P12 ZNF562 TPTEP1 EPPIN NPFFR1 MTRNR2L6 DICER1 PAN3 RABGAP1L NEK1 GAB3 FRK ZNF37BP STAU2 XRCC2 CEP128 ZEB2 HCAR1
THUMPD1 CELF2 RP1-76C18.1 C2orf81 LINC02898 LATS1 ZNF585A POC1B RICTOR HMGB1P8 GRM6 CFAP251 SLC7A14 MCTP1 KIAA0825 CARD8 RP11-244H3.4 WDR7 USF3 RP11-203I2.2 CEP162 RP11-393I2.2 ABRAXAS1 USP8 BLTP1
PIK3CG VCPIP1 ABI2 ATP9B ARHGEF6 CDKAL1 NF1 TADA2A FSIP2 MGAT4C VPS8 BRWD3 CEP44 DDX3P1 KCNA7 FAM13B ANKRD44 ZMYM5 RFX7 ATP8A1 ZNF736 RP11-288K12.1 TPH2 BIRC6 RP11-274B21.1
ANKRD36B CYP4F8 ARGFXP2 SAG ZNF808 MARCKSL1P2 MMS22L CCDC66 KPNA5 C12orf76 MYCBP2 SPEN OPRD1 RP11-44F14.1 ODF2L RP11-386I23.1 ZNF107 GPR18 PCM1 STXBP3 ARSG ALPK1 CD84 GLB1L3 RP11-307A17.2
CARF LNPEP RP11-402K9.1 ZNF148 JAK2 PLEKHA3 MEF2C ZNF678 SLF2 FBXL4 RGMA TTC21B SLC8A3 BMP2KL MEIOC LINS1 ARMC8 RP11-47I22.4 RGS13 TMED8 PRKCB TMEM236 TCEANC FLI1 KAT6B
